Organism: Mus musculus
Source: miEAA, GO Annotations indirect mature

microRNAs (47):
mmu-miR-101a-3p, mmu-miR-125a-5p, mmu-miR-125b-5p, mmu-miR-136-5p, mmu-miR-148a-3p, mmu-miR-148b-3p, mmu-miR-149-5p, mmu-miR-152-3p, mmu-miR-15a-5p, mmu-miR-188-5p, mmu-miR-1927, mmu-miR-1933-3p, mmu-miR-1960, mmu-miR-26a-5p, mmu-miR-26b-5p, mmu-miR-297a-5p, mmu-miR-297b-3p, mmu-miR-297b-5p, mmu-miR-297c-5p, mmu-miR-324-3p, mmu-miR-329-3p, mmu-miR-340-5p, mmu-miR-3473c, mmu-miR-3473d, mmu-miR-34b-5p,
mmu-miR-351-5p, mmu-miR-362-3p, mmu-miR-450b-3p, mmu-miR-466a-3p, mmu-miR-466d-3p, mmu-miR-466e-3p, mmu-miR-466f-3p, mmu-miR-466i-3p, mmu-miR-466m-3p, mmu-miR-466o-3p, mmu-miR-467g, mmu-miR-568, mmu-miR-615-5p, mmu-miR-664-3p, mmu-miR-669f-3p, mmu-miR-669m-3p, mmu-miR-670-5p, mmu-miR-674-5p, mmu-miR-703, mmu-miR-7a-5p, mmu-miR-7b-5p, mmu-miR-9-5p

microRNA set: maintenance of blood-brain barrier (GO:0035633)
